Organism: Bos taurus
Source: Gene Ontology annotations
Aspect: biological process
Evidence codes: IEA electronic annotation; IMP mutant phenotype

Genes annotated directly (3):
- VAMP2 (vesicle associated membrane protein 2): involved in, IMP PMID:21926345
- COX10: involved in, IEA
- CYBA: involved in, IEA

Further genes annotated to more specific terms (38):
- A0A3Q1M3Y5
- A0AAA9TA81
- BCS1L (BCS1 homolog, ubiquinol-cytochrome c reductase complex chaperone)
- CEP89 (centrosomal protein 89)
- COA3
- COA4
- COA5
- COA6
- COA7
- COA8
- COX11
- COX14
- COX16
- COX19
- COX20
- COX3
- FASTKD3 (FAST kinase domains 3)
- IP6K3 (inositol hexakisphosphate kinase 3)
- LOC100335467 (small integral membrane protein 20-like)
- LYRM7 (LYR motif containing 7)
- MT-CO3
- OCIAD2 (OCIA domain containing 2)
- PET100
- SCO1
- SCO2
- SLC25A33 (solute carrier family 25 member 33)
- SMIM20 (small integral membrane protein 20)
- STMP1 (short transmembrane mitochondrial protein 1)
- SURF1
- TIMM21 (translocase of inner mitochondrial membrane 21)
- TMEM223 (transmembrane protein 223)
- TTC19 (tetratricopeptide repeat domain 19)
- UQCC1
- UQCC2
- UQCC3
- UQCC4
- UQCC5
- UQCC6

GO term: cytochrome complex assembly
The aggregation, arrangement and bonding together of a cytochrome complex. A cytochrome complex is a protein complex in which at least one of the proteins is a cytochrome, i.e. a heme-containing protein involved in catalysis of redox reactions.
Identifier: GO:0017004
Parent terms: is a protein-containing complex assembly
Child terms with annotated genes: respiratory chain complex IV assembly (30); respiratory chain complex III assembly (11)
